Organism: Xenopus tropicalis
Source: Alliance of Genome Resources disease annotations
Evidence codes: IEA electronic annotation

Associated genes (1):
- cyp19a1 (cytochrome P450 family 19 subfamily A member 1): implicated via orthology, IEA based on CYP19A1 (Hsa), Cyp19a1 (Mmu)

Disease: aromatase excess syndrome
A reproductive system disease characterized by increased extraglandular aromatization of steroids resulting in heterosexual precocity in males and isosexual precocity in females, and has material basis in autosomal dominant inheritance of fusion of the aromatase gene (CYP19A1) with various partners, brought about by translocations and resulting in gain of function of the CYP19A1 gene.
Identifier: DOID:0090122
Synonyms: AEXS; aromatase deficiency; familial gynecomastia; familial gynecomastia, due to increased aromatase activity; familial hyperestrogenism; female pseudohermaphroditism due to placental aromatase deficiency
Parent terms: is a gynecomastia; is a reproductive system disease; is a inherited metabolic disorder
